# L-histidine transmembrane transport

Organism: Escherichia coli K-12
Source: Gene Ontology annotations
Aspect: biological process
Evidence codes: IEA electronic annotation; TAS traceable author statement

The directed movement of L-histidine across a membrane.

Genes annotated directly (2):
- hisP (lysine/arginine/ornithine ABC transporter/histidine ABC transporter, ATP binding subunit): acts upstream of or within, TAS PMID:6449635
- hisQ (lysine/arginine/ornithine ABC transporter/histidine ABC transporter, membrane subunit HisQ): acts upstream of or within, TAS PMID:6449635

Complexes and other annotated entities (1):
- Polar amino acid ABC transporter complex: involved in, IEA

Further genes annotated to more specific terms (2):
hisM, hisJ

Identifier: GO:0089709
Parent terms: is a aromatic amino acid transport; is a azole transmembrane transport; is a L-alpha-amino acid transmembrane transport
Child terms with annotated genes: L-histidine import across plasma membrane (4)
